Uridine diphosphate glucuronic acid
Homo sapiens, Harmonizome dataset HMDB Metabolites of Enzymes

Link: http://www.hmdb.ca/metabolites/HMDB00935
Set type: metabolite
Association: protein-metabolite associations by manual literature curation
Measurement: association by literature curation

Genes (34):
UGT2B28, UGT2B4, UGT1A8, UGT1A4, CHSY3, UGT1A5, HAS3, HAS1, HAS2, UGT2A1, UGT2A3, CHPF, B3GAT2, UGT1A6, UGT3A2, EXT1, UGDH, UGT2B10, UGT2B7, UGT2B15, UGT1A10, CHSY1, UGT1A3, UGT2B17, UGT3A1,
UGT2B11, B3GAT1, B3GAT3, UGT1A9, UGT1A1, EXT2, UGT1A7, UXS1, CHPF2
